# liver disease

Organism: Homo sapiens
Source: Harmonizome dataset GWASdb SNP-Disease Associations
Set type: disease
Association: gene-disease associations by manual GWAS curation
Measurement: genetic association by data aggregation from genome-wide association and other genetic association studies

Any disease or dysfunction of the liver and the intrahepatic bile ducts.. Pathological processes of the LIVER. (Experimental Factor Ontology, EFO_0001421)

Genes (224):
HECTD4, GGT1, PNPLA3, HNF1A, EXOC3L4, ZNF827, GPLD1, TSBP1, JMJD1C, ABO, ADAMTS13, RORA, GCKR, TNFRSF13B, HPN, MICAL3, FUT2, MIR22HG, C12orf43, OASL, MYO1B, SLC2A2, ITGA1, DLG5, ABHD12,
ATP8B1, CD276, EFHD1, ST3GAL4, ABCB11, MLXIPL, FADS2, MLIP, RPS11, CEPT1, HCP5, ELL2, STK26, FRMD5, HLA-DPB1, PSMC3, FRMD7, ST6GALNAC3, CELF2, CHRNA3, LMX1A, GOT1, LINC00540, HNF4A, CERS3,
HLA-DQB1, ADAMTS9, ACOT9, KIF3A, CORO2A, CCDC102B, GMDS, LOC643542, RGS5, THSD7B, GALNT13, EFHC2, TRPM1, EXOC1, LOC100505718, ROBO1, SLC39A11, MUC5B, ETNK2, HSF2, DMD, KLF5, ABHD17C, CDH13, ABTB2,
ARHGAP15, ASTN2, IFT38, MGRN1, ART3, SERPINB8, ALDH1A3, MAN2A1, IL23R, SUPT3H, KCNJ3, NAB1, RNF34, MCTP1, SPAG16, LAMA4, UBASH3A, PCBD2, RAP1GAP2, IL12RB2, THBS2, HID1, HDAC4, TNRC18, LOC100506944,
SLC60A1, VIT, CD9, SYN3, FHIT, GNAS, ENPEP, WDR7, CSMD1, NELL1, PTGFRN, GFRA2, PVT1, SERINC5, CREB3L3, CACNA1H, DNTTIP1, TPD52L1, SLC26A9, ADARB2, GRIA4, NEB, UTRN, NR2C2, FBXO39,
PTPRN2, CASC15, STAB1, LOC339622, XPO7, SLIT2, WFDC3, MAGI2, DAAM2, SYNE3, METTL22, DMRT1, FGD5, ABCC8, CALD1, CYP7B1, TNPO3, LCT, LRCH1, GRID2, TRRAP, EMC2, TNFAIP1, SMURF1, SLC22A12,
OSBPL3, ZNF221, CDH4, FAM107B, MCC, UBE2D3, ANXA2, ZDHHC6, TNFSF15, MSH6, HNF1B, MED15, PARD3B, LHX6, ZNF214, SPIB, BTNL2, SLC25A19, IFT54, TRAF4, LARS2, CHST9, SDHAF3, NOD2, ADAMTS2,
FCHO1, RPL3, CLEC16A, BAG6, RAD51B, TNFSF8, TIMMDC1, HLA-DRA, EHMT2, RPS6KA4, ARHGAP31, TMEM39A, IL7R, PBX2, PRRC2A, GPANK1, TNFRSF1A, IKZF3, DENND1B, ST6GAL1, PRDM16, PPARG, PLCL2, MED1, PRICKLE1,
COL17A1, ELMO1, TP63, CDK12, SDK1, LY6G5B, PLCB1, FBXL20, SLC17A8, PAX3, GRIK1, CNTN5, GLI3, MANBA, STAT4, CCDC88B, LBH, AIF1, HNRNPK, ALG10B, MCTP2, MACIR, MAPT, COLEC12

Link: http://jjwanglab.org/gwasdb/gwasdb2/gwasdb2/go_trait/DOID:409
